Organism: Homo sapiens
Source: miEAA, GO Annotations indirect mature

microRNAs (41):
- hsa-miR-1224-3p
- hsa-miR-1234-3p
- hsa-miR-125a-3p
- hsa-miR-150-5p
- hsa-miR-186-3p
- hsa-miR-203b-3p
- hsa-miR-204-3p
- hsa-miR-3187-3p
- hsa-miR-3192-5p
- hsa-miR-3194-5p
- hsa-miR-3663-5p
- hsa-miR-378a-5p
- hsa-miR-3934-5p
- hsa-miR-4314
- hsa-miR-4421
- hsa-miR-4435
- hsa-miR-4454
- hsa-miR-4485-5p
- hsa-miR-4635
- hsa-miR-4646-5p
- hsa-miR-4680-5p
- hsa-miR-4701-5p
- hsa-miR-4763-5p
- hsa-miR-5089-5p
- hsa-miR-548s
- hsa-miR-5699-3p
- hsa-miR-588
- hsa-miR-619-5p
- hsa-miR-640
- hsa-miR-6506-5p
- hsa-miR-6747-3p
- hsa-miR-6778-3p
- hsa-miR-6790-3p
- hsa-miR-6821-3p
- hsa-miR-6843-3p
- hsa-miR-6848-3p
- hsa-miR-6849-3p
- hsa-miR-7107-5p
- hsa-miR-7158-3p
- hsa-miR-764
- hsa-miR-8088

microRNA set: negative regulation of glutamate metabolic process (GO:2000212)
